# alopecia areata

Organism: Homo sapiens
Source: Harmonizome dataset GWASdb SNP-Disease Associations
Set type: disease
Association: gene-disease associations by manual GWAS curation
Measurement: genetic association by data aggregation from genome-wide association and other genetic association studies

A hypersensitivity reaction type II disease resulting in the loss of hair on the scalp and elsewhere on the body initially causing bald spots. (Human Disease Ontology, DOID_986)

Genes (30):
IL2RA, TSBP1, SLC16A12, LOC100288310, MALRD1, STX17, ITK, ST8SIA5, NTM, APOLD1, ST3GAL3, CPVL, MICA, MUCL3, IQSEC3, ZNF217, OPCML, ALPK1, BTNL2, EHMT2, ACOX1, STARD13, UNC5C, THSD4, DCBLD1,
FNDC3B, AFG2A, CSMD1, ZNF677, UBE2E2

Link: http://jjwanglab.org/gwasdb/gwasdb2/gwasdb2/go_trait/DOID:986
